Relations of Homo sapiens ANGEL2 in curated interaction databases, through Pathway Commons

ANGEL2 interacts with AARS2 (BioGRID) [PMID 34079125]; ACAD9 (BioGRID) [PMID 32877691]; AMPD2 (BioGRID) [PMID 33961781]; AUH (BioGRID) [PMID 32877691]; BCOR (BioGRID) [PMID 26687479]; C1QBP (BioGRID) [PMID 32877691]; CAMK2A (BioGRID) [PMID 33961781]; CCL3 (BioGRID) [PMID 33961781]; CDO1 (BioGRID) [PMID 35831314]; CIRBP (BioGRID) [PMID 33961781]; CLPP (BioGRID) [PMID 32628020]; COX8A (BioGRID) [PMID 34079125]; CS (BioGRID) [PMID 32877691, 34079125]; DCP2 (BioGRID) [PMID 24778252]; DDX39A (BioGRID) [PMID 32393512]; EEF1D (IntAct/BioGRID) [PMID 28514442, 33961781]; ELAVL1 (BioGRID) [PMID 19322201]; EZH2 (BioGRID) [PMID 27634302]; FAM136A (IntAct/BioGRID) [PMID 28514442, 33961781]; FAM98B (BioGRID) [PMID 24981860]; GAR1 (BioGRID) [PMID 24981860]; GATD3 (BioGRID) [PMID 32877691]; GFM1 (BioGRID) [PMID 32877691]; GRSF1 (BioGRID) [PMID 29395067]; HECW2 (BioGRID) [PMID 24163370].
ANGEL2 interacts with HNRNPA1 (BioGRID) [PMID 25324306]; HNRNPF (IntAct/BioGRID) [PMID 28514442, 33961781]; HNRNPLL (IntAct/BioGRID) [PMID 28514442]; HNRNPU (BioGRID) [PMID 33961781]; ILF3 (BioGRID) [PMID 33961781]; KRTAP13-2 (BioGRID) [PMID 33961781]; KRTAP13-3 (BioGRID) [PMID 33961781]; KRTAP19-7 (BioGRID) [PMID 33961781]; KRTAP6-1 (BioGRID) [PMID 33961781]; LRP8 (IntAct/BioGRID) [PMID 26496610]; MAMDC4 (BioGRID) [PMID 33961781]; MDH2 (BioGRID) [PMID 32877691]; METTL15 (BioGRID) [PMID 32877691]; MGST3 (IntAct) [PMID 29568061]; MRM1 (BioGRID) [PMID 29568061]; MRPL11 (BioGRID) [PMID 32877691]; MRPL38 (IntAct/BioGRID) [PMID 28514442]; MRPL58 (BioGRID) [PMID 32877691]; MRPS26 (BioGRID) [PMID 32877691]; MTERF3 (BioGRID) [PMID 32877691]; MTIF3 (BioGRID) [PMID 32877691]; MTRES1 (BioGRID) [PMID 32877691]; MTRF1 (BioGRID) [PMID 32877691]; NAA40 (IntAct/BioGRID) [PMID 28514442, 33961781]; NANOG (BioGRID) [PMID 26687479].
ANGEL2 interacts with PDHA1 (BioGRID) [PMID 34079125]; PDK1 (IntAct/BioGRID) [PMID 29568061]; PMPCA (BioGRID) [PMID 32877691]; PMPCB (BioGRID) [PMID 32877691]; POU5F1 (BioGRID) [PMID 26687479]; PRMT1 (BioGRID) [PMID 34728620]; PRMT8 (IntAct/BioGRID) [PMID 24981860, 26186194, 28514442, 33961781]; RBM4B (IntAct/BioGRID) [PMID 26186194, 28514442]; RCC1L (BioGRID) [PMID 32877691]; RECQL4 (BioGRID) [PMID 29229926]; RPS2 (IntAct/BioGRID) [PMID 26186194, 28514442, 33961781]; RPUSD4 (BioGRID) [PMID 32877691]; SSBP1 (BioGRID) [PMID 32877691]; SYNCRIP (IntAct/BioGRID) [PMID 28514442, 29395067, 33961781]; TBRG4 (BioGRID) [PMID 32877691]; TFAM (BioGRID) [PMID 32877691]; TRIM25 (BioGRID) [PMID 29117863]; TRMT61B (IntAct/BioGRID) [PMID 29568061]; TRUB2 (BioGRID) [PMID 32877691]; TSFM (BioGRID) [PMID 32877691]; TUFM (BioGRID) [PMID 32877691]; ZFC3H1 (IntAct/BioGRID) [PMID 28514442, 33961781].